# Fn1

Organism: Mus musculus
Source: miEAA, miRTarBase mature

microRNAs (5):
mmu-miR-140-3p, mmu-miR-17-5p, mmu-miR-1a-3p, mmu-miR-206-3p, mmu-miR-29b-1-5p
